Organism: Homo sapiens
Source: miEAA, miRPathDB Reactome mature

microRNAs (6):
- hsa-miR-101-3p
- hsa-miR-130a-3p
- hsa-miR-181c-5p
- hsa-miR-202-5p
- hsa-miR-21-5p
- hsa-miR-590-5p

microRNA set: TGFBR2 Kinase Domain Mutants in Cancer
